Variola virus hypothetical protein (gene: A41L)
Homo sapiens, Enrichr library Virus-Host PPI P-HIPSTer 2020

Set type: human proteins that interact, or are predicted to interact, with a virus or viral protein
Resource: http://phipster.org/

Genes (35):
- ADRB2 (adrenoceptor beta 2)
- ARHGEF4 (Rho guanine nucleotide exchange factor 4)
- ATM (ATM serine/threonine kinase)
- B2M (beta-2-microglobulin)
- BRCA1 (BRCA1 DNA repair associated)
- CD2 (CD2 molecule)
- CD8A (CD8 subunit alpha)
- EGFR (epidermal growth factor receptor)
- ESR1 (estrogen receptor 1)
- EZR (ezrin)
- FN1 (fibronectin 1)
- GRB2 (growth factor receptor bound protein 2)
- HSPA5 (heat shock protein family A (Hsp70) member 5)
- ITGA4 (integrin subunit alpha 4)
- JAM2 (junctional adhesion molecule 2)
- KIR3DS1 (killer cell immunoglobulin like receptor, three Ig domains and short cytoplasmic tail 1)
- LILRB1 (leukocyte immunoglobulin like receptor B1)
- LILRB2 (leukocyte immunoglobulin like receptor B2)
- PSMD4 (proteasome 26S subunit ubiquitin receptor, non-ATPase 4)
- SFN (stratifin)
- SIRT1 (sirtuin 1)
- SLAMF7 (SLAM family member 7)
- SMAD3 (SMAD family member 3)
- SRC (SRC proto-oncogene, non-receptor tyrosine kinase)
- STAT1 (signal transducer and activator of transcription 1)
- STAT3 (signal transducer and activator of transcription 3)
- UBC (ubiquitin C)
- UBD (ubiquitin like modifier D)
- VCAM1 (vascular cell adhesion molecule 1)
- YWHAB (tyrosine 3-monooxygenase/tryptophan 5-monooxygenase activation protein beta)
- YWHAE (tyrosine 3-monooxygenase/tryptophan 5-monooxygenase activation protein epsilon)
- YWHAG (tyrosine 3-monooxygenase/tryptophan 5-monooxygenase activation protein gamma)
- YWHAH (tyrosine 3-monooxygenase/tryptophan 5-monooxygenase activation protein eta)
- YWHAQ (tyrosine 3-monooxygenase/tryptophan 5-monooxygenase activation protein theta)
- YWHAZ (tyrosine 3-monooxygenase/tryptophan 5-monooxygenase activation protein zeta)
